negative regulation by virus of viral protein levels in host cell
Gallus gallus, Gene Ontology annotations

Any process where the infecting virus reduces the levels of viral proteins in a cell.

Identifier: GO:0046725
Synonyms: down regulation of viral protein levels in host cell; down-regulation of viral protein levels in host cell; downregulation of viral protein levels in host cell; negative regulation of viral protein levels
Parent terms: is a regulation by virus of viral protein levels in host cell; is a negative regulation of viral process
Aspect: biological process
Evidence codes: IEA electronic annotation

Genes annotated directly (1):
- STAT1 (signal transducer and activator of transcription 1): involved in, IEA
